Red pulp macrophage, Bone
Mus musculus, CellMarker 2.0

Papers: Erythromyeloid progenitors give rise to a population of osteoclasts that contribute to bone homeostasis and repair. Nature cell biology 2020 (PMID 31907410)
Tissue: Bone
Condition: normal

Marker genes (1):
- Id3 (inhibitor of DNA binding 3): experiment (PMID 31907410)
